Rfx6 (regulatory factor X, 6)
Mus musculus, TFLink, small- and large-scale evidence

Targets (496):
Med9, Nek2, Ssr2, Dnajc12, Nkx2-2, Spmip8, Lin9, Ift20, Kcp, Cnga4, Lrba, Wscd2, Slc12a5, Scrn1, Tmem121, Arfip1, Suds3, Hhipl1, Ccdc138, Fbxl2, Nfatc2, Slmap, Cbfa2t3, Mcf2l, Kif26b,
Nfkbiz, Psen1, Spata3, Fndc11, Padi1, Mfsd2a, Prkdc, Atosa, Nudt1, Gpbar1, Ffar4, Rgp1, Abr, Rsph4a, Drc1, Rpl18, Ush2a, Itprip, Tfip11, Tmc6, Smim1, Smarcd3, Pkp1, Abtb3, Grk5,
Pnma8a, Plek2, Rasgrf2, Aldoa, Rcan3, Usp43, Myo6, Adm, Tns1, Ripk4, Zbtb48, Lrrc49, Ppme1, Ptpn4, Gsdme, Usp30, Tctn1, Lgi4, Hipk3, Rsad1, E2f7, Cage1, Rasl11a, Shb, Cibar2,
Eogt, Fam222a, Rhpn1, Eml2, Sh3rf3, Lrrc23, Sp3, C2cd3, Dgkb, Ccdc88a, Arl1, Ppdpf, Arhgap44, Ccdc126, Ngf, Bltp3a, Zbtb18, Meaf6, Eif2s1, Mxd4, Sfxn5, Asic2, Map6, Rnf32, Arhgap23,
Wdr90, Nsd3, Tmem95, Slc38a6, Slc25a10, Mast3, Smim29, Ift43, Pwwp2b, Gle1, Apbb1, Apbb2, Pin1, Efl1, Ptp4a3, Entpd1, Ttyh3, Dlec1, Prrg4, Il7, Nipal2, Sh3rf1, Pde4a, Rufy2, Ctsa,
Trp53i11, Mtx1, Spata7, Pxn, Rlf, Ppp1r12b, Cimap3, Saxo6, Kirrel2, Rogdi, Fads6, Kiaa0895, Lrrc43, Slc60a2a, Cerk, Krt9, Dusp6, Cacfd1, Camk2a, Iqub, Sstr2, Slc39a6, Dnttip1, Rimbp2, Mycbp,
Zfyve28, Nherf1, Pear1, Mrpl47, Trp53rkb, Dlx4, Ddx31, Ttll10, Kcnc4, Polr1f, Osbpl3, Pspc1, Csmd2, Arl16, Epb41l1, Ppie, Psmc2, Mkx, Mfsd11, Prdm4, Coq8b, Clba1, Dyrk1a, Lrrc36, Pdgfa,
Elp2, Hmgcll1, Dis3l2, Trim2, Syn2, Zbtb16, Sipa1l1, Atp2c2, Cartpt, B3galt5, Dusp5, Cxcr4, Fbxo31, Celf6, Tiam1, 5530401A14Rik, Sppl2b, Gba2, Kcnh8, Adgra1, Ndrg1, Cemip, Spock1, Tprn, Sdk2,
Inafm1, Hsf1, Dnah7a, Asb13, Togaram1, Macrod1, Shank2, Spon1, Tm9sf1, Impdh1, Ucp2, Lrpprc, Stoml2, Gcc2, Jakmip1, Ptbp3, Coq3, Lmna, Moap1, Plekha2, Rnf183, Itgb8, Synpo, Taf11, Dyrk2,
Col26a1, Tcf12, Lrfn4, Col4a6, Sgms2, Ogfr, Fzr1, Tatdn2, Mrps2, Uckl1, Adgb, Sema3f, Hrh2, Yod1, Tagln3, Ptpru, Med25, Tacr1, Wnt4, Faah, Pik3ip1, Nfil3, Xaf1, Layn, Inpp4a,
Tm7sf2, Gpr25, Tsr1, Trim15, Gskip, Hspa4l, Cep128, Cpap, Susd1, Kcnj9, Myl4, Kcnh6, Sgsm1, Notch1, Tubgcp3, Ppm1d, Tmem278, Nop14, Gdpgp1, Cd55b, Snapc4, Cldn9, Anapc7, Polr2b, Rpa1,
Cog8, Spsb1, Trpm1, Tbc1d16, Rnf141, Arhgef40, Ptpn13, Dnai2, Vps51, Slc35h1, Crocc2, Dyrk3, Sfxn2, Hgs, Nup35, Llgl1, Taar4, Cep135, Atxn1, Ift57, Tmem126b, Zfp703, Spns1, Galnt14, Tsga10,
Atp6v1c2, Fam167a, Wdr54, Npnt, Tbpl1, Ppil3, Akt1, Usp46, Prdm15, Xrcc1, Klhl42, Myo1b, Aldh3b1, Lrrc8b, Ric8a, Saxo2, Cd55, Phyhip, Klf9, Abcc4, Pde6c, Mfap5, Zfp112, Asb7, Grk4,
Sirt1, Fgf5, Aste1, Sergef, Lsm7, Trak2, Tecpr2, Lyrm1, Cfap144, Ccdc30, Gpn3, Rdx, Igfbp2, Gpat3, Neurl2, Prr15l, Dnah11, Slc7a6, Bmf, Cx3cl1, Mapre3, Dok7, Capn10, Arl4c, Cul4a,
Setd7, Strn4, Gadd45g, Rcbtb2, Pgap4, Pltp, Zfp653, Fbxo7, Pcid2, Pinlyp, Cfap298, Snrnp25, Osgin1, Nphs1, Cactin, Cinp, Crhr2, Ccdc33, Akr1e1, Lins1, Map3k5, Ccdc28b, Klf13, Dysf, Gm13889,
Mdga1, Slc6a3, Tle3, Etnk2, Gck, Mbp, Fam216a, Fbln1, Cilk1, Ung, Gng4, Arvcf, Gse1, Pfkfb2, Dnah9, Dcun1d3, Eftud2, Man1c1, Hycc1, Mapk10, Pdik1l, Cenpf, Tenm4, Cfap44, Vgll2,
Map9, Lyset, Churc1, Tmem62, Togaram2, Qrich1, Doc2a, Syt5, P2rx5, Nap1l1, Fads2, 1700018B08Rik, Dennd2b, Jam3, Panx1, Gtf2e2, Dync2li1, Agbl5, Eif4a3, Cfap97d1, Dusp3, Kif3b, Akap9, Mms19, Rcc2,
Rcan1, Kcnmb3, Gm29427, Gprin3, Pfkfb3, Ppp5c, Plch2, Dpp6, Git1, Wfdc3, Pdxk, Tctn3, Josd2, Mboat7, Arih1, Map3k21, Cfap74, Dalrd3, Marchf4, Ppp1r13l, Srsf2, Atp12a, 9530068E07Rik, Ncoa5, Anks1,
Brms1, Gpr180, Iqsec1, Slc25a29, Iffo2, Kmt5c, Vldlr, Trmt5, Samd10, Carmil1, Dennd4b, Adamts20, Tnfaip1, Chd3, Ptpro, Cib1, Zfp287, St6gal2, Nav2, Bphl, Gtf3c4, Tspoap1, Nif3l1, Col4a4, Cimip2c,
Cfap73, Zrsr2-ps1, Sys1, Vwa3b, Thrb, Cnnm2, Sec61a1, Sgsm2, Timm10, Kcnt1, Fntb, Tbcel, Clock, Tango2, Kcnb2, Ap1m1, Atp6v1d, Rps19, Hcn4, Gzmk, Rab11fip4
